Gene set: CAL-62
Species: Homo sapiens
Database: Enrichr library DepMap CRISPR GeneDependency CellLines 2023
Set type: genes whose CRISPR knockout reduces the fitness of a cancer cell line
Resource: https://depmap.org/

Genes (370):
ACSL3, ACTR5, ADAT2, ADAT3, ADH5, AGAP9, AIFM1, ALG10B, ALX3, ANAPC13, ANKRD11, APEX2, ARF1, ARHGEF7, ARL8B, ARMC10, ARPC2, ASCC3, ASH2L, ASNS, ATP6V0A1, ATXN10, BCAR1, BCAR3, BET1,
BMPR1A, BRAT1, BRD2, C18ORF21, C19orf25, C1D, C9orf78, CA5A, CABIN1, CAD, CAMSAP2, CARM1, CCDC137, CCDC144A, CCDC6, CCDC93, CCND3, CDC25B, CDH2, CDK5RAP3, CDK6, CEP55, CHD8, CHTF8, CHTOP,
CIT, CKS2, CNN2, CNOT9, COASY, COXFA4, CRAMP1, CREBBP, CRK, CSDE1, CSK, CTDNEP1, CWC25, CYB5B, DCP2, DCPS, DDI2, DDN, DDX1, DDX17, DIAPH1, DIAPH3, DICER1, DLST, DNAJB12,
DNAJC13, DNLZ, DNTTIP1, DPH1, DPH2, DPH5, DRAP1, DUSP5, EDC4, EFR3A, EIF4H, EIF5B, ELAVL1, ELF2, ELK3, ELMO2, ELOF1, EMC1, ENO1, ETV5, EXOC8, FBXO42, FERMT2, FGFR1OP2, FLII,
FOSL1, FRG2C, FURIN, GATAD2A, GCN1, GET1, GFM1, GGNBP2, GLTP, GMNN, GNA13, GOLGA6L6, GOLGA8N, GOLGA8R, GON4L, GPATCH1, GTF2H5, HEATR3, HEMK2, HNRNPA0, HNRNPA1, HNRNPA1L2, HNRNPAB, HNRNPD, HSD17B10,
IFITM2, IGF2BP2, ILK, INS, ISCA1, ISG15, IST1, ITGAV, ITGB5, KATNB1, KDM8, KGD4, KIAA2013, KIF14, KIF20B, KIF2A, KIFBP, KLF10, KNTC1, KRAS, KRT33A, KRTAP5-1, KRTAP5-3, LAMTOR4, LCE1B,
LCE3C, LEMD2, LENG8, LGALS9B, LIAS, LIN54, LLGL1, LRRC37A2, LSM14A, LUC7L2, MAEA, MAPK14, MARK2, MBTPS2, MCMBP, MCPH1, MED24, MED7, MESD, METTL1, METTL15, MIDEAS, MIX23, MRE11, MRPL28,
MRPS17, MRPS27, MRPS35, MRPS7, MSL1, MT2A, MXRA7, MYO10, NACA2, NARS2, NASP, NCKAP1, NDE1, NDUFV1, NMNAT1, NR2C2AP, NSMCE1, NSMCE2, NUP35, NUP58, NXT1, ODR4, OR10C1, OR1E2, OR4C46,
OR4D9, OR5K3, ORC2, ORC3, OST4, OTUB1, PCIF1, PCM1, PCNP, PDCD5, PDCD6IP, PDCL3, PEA15, PI4KB, PIAS1, PINX1, PLA2G12A, PMVK, PNISR, PNKP, POC1A, POLR1G, POLR3D, POTEF, PPA2,
PPP2R2A, PPP6C, PRAMEF18, PRAMEF20, PRCC, PRDM10, PRKAR1A, PRRC2A, PRUNE1, PSMG1, PTBP1, PTK2, PTPN1, PXN, QRSL1, RAB10, RAB21, RAB7A, RAF1, RANBP1, RAPGEF1, RASA4, RBBP7, RBM10, RBM12,
RBSN, RCE1, RCOR2, RELA, REV3L, RFC1, RHOA, RHOG, RIF1, RIPK3, RNASEH2A, RNASEH2C, RPRD1B, RSU1, RTRAF, SAMD4B, SCAF11, SCAF8, SDHAF2, SEPHS1, SEPTIN14, SEPTIN2, SETD5, SFTA2, SINHCAF,
SLC22A17, SLC25A26, SLC25A38, SLC25A5, SLC2A1, SMS, SP1, SPATA31A7, SPNS1, SPRING1, SPTLC2, SPTSSA, SRC, SREBF1, SREK1, SSBP1, SSBP3, STARD7, STK11, STX12, SUGP2, SVBP, SYNCRIP, TACC3, TAF11,
TAF13, TAF1D, TBC1D28, TCERG1, TCF7, TEAD1, THAP5, TIPARP, TIPRL, TNNT2, TNS3, TPRKB, TRIR, TRMT61A, TSC22D2, TSEN34, TTC14, TUBB4B, TUBD1, TUBE1, TUFM, TXNDC9, UBA5, UBA6, UBB,
UBE2H, UBE2S, UBE2V1, UBE3D, UBE4B, UBIAD1, UFC1, UFL1, UFM1, UQCR11, USE1, USP1, USP18, USP32, UTP14A, VCL, VEZT, VMA21, VPS16, VPS29, VPS35L, VPS36, VPS45, VPS4A, VPS52,
VTI1B, WAC, WAPL, WASL, WDR26, WDR48, WDR73, WWTR1, XRCC2, XRCC4, YAP1, YEATS2, ZBTB12, ZFC3H1, ZFP36L1, ZFX, ZNF479, ZNF730, ZNF91, ZNRD2
